amyotrophic lateral sclerosis 26 with or without frontotemporal dementia
Homo sapiens, GenCC gene-disease validity submissions

Identifier: MONDO:0030885

Genes (1):
- TIA1 (TIA1 cytotoxic granule associated RNA binding protein): limited (autosomal dominant, ClinGen) PMID:28817800 PMID:29370934; limited (unknown, Labcorp Genetics (formerly Invitae)) PMID:282838 PMID:28817800; moderate (semidominant, PanelApp Australia) PMID:23401021 PMID:24659297
